muscular dystrophy-dystroglycanopathy type B2
Rattus norvegicus, Rat Genome Database disease ontology annotations

A muscular dystrophy-dystroglycanopathy type B that has material basis in homozygous or compound heterozygous mutation in the POMT2 gene on chromosome 14q24.3.

Identifier: DOID:0112380
Synonyms: congenital muscular dystrophy-dystroglycanopathy with impaired intellectual development, type B2; congenital muscular dystrophy-dystroglycanopathy with mental retardation, type B2; congenital muscular dystrophy, POMT2-related; MDDGB2; MUSCULAR DYSTROPHY-DYSTROGLYCANOPATHY (CONGENITAL WITH IMPAIRED INTELLECTUAL DEVELOPMENT), TYPE B, 2; MUSCULAR DYSTROPHY-DYSTROGLYCANOPATHY (CONGENITAL WITH INTELLECTUAL DISABILITY), TYPE B2
Parent terms: is a autosomal recessive disease; is a muscular dystrophy-dystroglycanopathy type B; is a intellectual disability
Evidence codes: ISO sequence orthology

Genes annotated directly (1):
- Pomt2 (protein-O-mannosyltransferase 2): ISO from OMIM; ISO from ClinVar PMID:15894594
